Set: PMC6996832-pone.0228590.s007.xlsx-siHOXC6 Down-regulated genes-Unnamed 1
Species: Homo sapiens
Database: Enrichr library Rummagene signatures
Study: PMC6996832
Set type: gene sets mined from supplementary tables of open-access papers
Resource: https://rummagene.com/

Labelled down (1836):
AAGAB, AAK1, AARS1, ABAT, ABCB10, ABCF2, ABCF2-H2BK1, ABHD14B, ABHD17C, ABHD4, ABHD5, ABI2, ABLIM1, ABLIM3, ACACA, ACOT7, ACSL1, ACTN4, ACVR1B, ACVR2B, ADAM22, ADCYAP1, ADD1, ADGRB2, ADGRG1,
ADGRG6, ADIPOR2, ADM2, ADRA2A, AFG1L, AGAP1, AGBL5, AGFG1, AHCYL1, AHCYL2, AHSA1, AIF1L, AIMP1, AK9, AKAP17A, AKAP17BP, AKT1S1, ALDH16A1, ALDH1L2, ALDH3A2, ALG10, ALG10B, ALG11, ALYREF, AMFR,
AMHR2, AMMECR1, ANAPC11, ANKFY1, ANKLE2, ANKRD11, ANKRD22, ANKRD27, ANKRD54, ANKS1A, ANO10, AP2A2, APC2, APH1B, API5, APIP, APLN, APOBEC3B, APOBEC3D, APOBEC3F, APOBEC3G, APOBEC3H, ARC, ARCN1, AREL1,
ARF1, ARF4, ARF6, ARFGAP2, ARHGAP11A, ARHGAP18, ARHGAP26, ARHGAP35, ARHGAP6, ARHGEF11, ARHGEF2, ARHGEF39, ARL6, ARL6IP5, ARL8A, ARMC10, ARNT2, ARPC5, ARRB1, ARRB2, ASAP1, ASCL2, ASF1B, ASIC1, ASNS,
ATAD2, ATCAY, ATF3, ATF4, ATF5, ATG13, ATG9A, ATL2, ATL3, ATMIN, ATN1, ATOX1, ATP13A3, ATP1A2, ATP2A2, ATP2B4, ATP6V0A1, ATP6V0A2, ATP6V0E1, ATP6V1B2, ATP6V1E1, ATP6V1H, ATP7B, ATXN1L, AURKA,
AUTS2, B3GALNT2, B3GAT3, B4GALNT1, B4GALT1, BAG1, BAG5, BAP1, BARD1, BBX, BCAP31, BCAS1, BCAT1, BCCIP, BCL2, BCL2L2, BCL9, BEND3, BEST1, BET1L, BEX1, BEX2, BEX4, BIRC5, BLMH,
BLOC1S3, BLZF1, BMAL2, BMF, BMP2K, BNIP3L, BOK, BOLA1, BORA, BPNT1, BRAF, BRAP, BRCA1, BRD4, BRI3, BRI3BP, BRPF3, BSDC1, BSPRY, BTBD2, BTBD7, BUB1B, BUB1B-PAK6, BUB3, C1QBP,
C2CD2, C2CD3, CA12, CABLES2, CALCOCO2, CALM3, CAMKK2, CAMKV, CAMSAP1, CAMTA2, CANX, CAPRIN1, CARD19, CARMIL2, CARNS1, CARS1, CASC3, CBL, CBLL1, CBLL2, CBLN2, CBS, CBX4, CBX5, CCDC106,
CCDC163, CCDC25, CCDC28A, CCDC6, CCDC88C, CCDC93, CCM2, CCNA2, CCNB1, CCNB1IP1, CCND1, CCNE1, CCNI, CCNJ, CCNT1, CD24, CD276, CDC25C, CDC42EP1, CDC42SE1, CDC42SE2, CDC45, CDC6, CDC7, CDCA3,
CDCA5, CDCA7, CDCA8, CDH1, CDK16, CDK2AP2, CDK5RAP2, CDK6, CDKN1A, CDKN2C, CDKN3, CDV3, CDYL2, CEBPB, CEBPG, CELF1, CENPF, CENPL, CENPM, CENPN, CENPO, CENPS, CENPS-CORT, CENPU, CENPW,
CEP170, CEP41, CEP85, CEP89, CEP97, CERK, CERS6, CFAP20, CFAP418, CFAP68, CFAP69, CFL1, CHAF1A, CHCHD3, CHCHD7, CHERP, CHM, CHML, CHMP1B, CHMP4B, CHMP4BP1, CHMP5, CHMP7, CHPF2, CHRNA2,
CHRNB2, CHSY1, CILK1, CIP2A, CIPC, CIT, CIZ1, CKAP2, CKAP2L, CKAP5, CKS1B, CLCN5, CLDN12, CLIC4, CLIP2, CLMN, CLPB, CLSTN2, CMAS, CMC2, CMIP, CMTM8, CNN2, CNN3, CNOT4,
CNOT9, COBL, COL14A1, COMMD2, COMT, COP1, COPRS, COPS3, COPS8, COPZ1, COQ7, CORO1C, COX16, COX19, CPLX1, CPLX2, CPSF2, CRACD, CRCP, CREB3L2, CREBL2, CRELD2, CRISP3, CRKL, CRLF3,
CROT, CRTC3, CSE1L, CSNK2A1, CSNK2A2, CSNK2A3, CSTF3, CTDSP2, CTDSPL, CTDSPL2, CTHRC1, CTNS, CTPS1, CUX1, CWC25, CYB5B, CYP39A1, CYP51A1, DAB2IP, DAGLA, DAP, DAXX, DBF4, DBNDD1, DCAF10,
DCAF11, DCAF7, DCAKD, DCLRE1A, DCP1A, DCTD, DCTN4, DCUN1D2, DCUN1D3, DDA1, DDC, DDI2, DDIT3, DDIT4, DDR1, DDX11, DDX11L8, DDX12P, DDX3X, DDX3Y, DDX54, DEDD2, DEK, DENND1A, DENND6A,
DEPDC1, DEPDC1B, DERL1, DERL3, DESI1, DGCR8, DHCR24, DHFR, DHFR2, DHRS2, DHTKD1, DHX34, DHX35, DHX8, DIDO1, DIO2, DIP2C, DISP2, DIXDC1, DMBX1, DMC1, DMPK, DMTN, DMXL1, DNAJA3,
DNAJB1, DNAJC16, DNAJC5, DNAJC9, DNAL4, DNALI1, DNMT3A, DNMT3B, DOCK8, DOHH, DOK3, DOK4, DOLK, DOLPP1, DPAGT1, DPM2, DPY30, DPYD, DPYSL2, DSEL, DTD2, DTL, DTYMK, DUS4L, DUSP14,
DUSP16, DUSP4, DUSP7, DVL3, DYNLL2, DYNLT1, DYRK1B, E2F2, E2F4, E2F7, E2F8, EAF1, EBP, EDC3, EDEM1, EEF2KMT, EEIG1, EEIG2, EFCAB14, EGLN1, EID2, EIF1, EIF2AK3, EIF2B1, EIF3G,
EIF4EBP1, EIF4EBP2, EIF4ENIF1, EIF4G1, EIPR1, ELAVL1, ELAVL2, ELF4, ELK1, ELOC, ELOVL2, ELOVL5, ELOVL6, EMC1, EMC3, EMC6, EME1, EMP2, ENPEP, ENPP1, ENTPD5, ENTREP2, ENTREP3, EOLA1, EOLA2,
EPB41, EPB41L1, EPB41L4A, EPHA2, EPHA3, EPHB4, EPN1, EPN3, EPRS1, ERG28, ERLEC1, ERRFI1, ESYT2, ETV5, ETV6, EVC, EXO1, EXOC2, EXOC4, EXOC6, EXOSC10, EXOSC3, EXOSC9, EXPH5, EXT1,
EZR, F11R, F5, FADS1, FADS2, FAM114A1, FAM117B, FAM168B, FAM20B, FAM222B, FAM53B, FAM53C, FAM86B1, FAM86B2, FANCA, FANCC, FANCD2, FANCI, FAXC, FBLIM1, FBRSL1, FBXL16, FBXO25, FBXO32, FBXO45,
FBXO9, FBXW2, FDFT1, FDPS, FEM1A, FEN1, FGF13, FGFRL1, FHIP2A, FIGNL1, FITM2, FIZ1, FKBP15, FKRP, FLOT2, FMNL3, FN1, FOXA1, FOXD4, FOXD4L1, FOXD4L3, FOXD4L4, FOXD4L5, FOXD4L6, FOXK1,
FOXM1, FOXP4, FRAS1, FTSJ1, FURIN, FUT8, FXR1, FXR2, FYN, FZD1, FZD2, FZD5, G0S2, G2E3, G3BP1, GABARAP, GABARAPL1, GABARAPL3, GABPB2, GABRB3, GALC, GAS2L3, GATA3, GATAD2A, GBF1,
GCC2, GEMIN4, GEN1, GHR, GIGYF2, GINS1, GINS2, GINS3, GINS4, GJC1, GLIS3, GLT8D1, GLUD1, GLUD2, GM2A, GMEB1, GMPPB, GNA12, GNAI3, GNB1, GNE, GNG12, GNG4, GNG7, GNPAT,
GNPNAT1, GOLGA2, GOLGA5, GOLGA7, GOLPH3L, GORASP2, GOSR1, GPBP1L1, GPC6, GPD1L, GPM6B, GPR107, GPSM2, GPX8, GRAMD2B, GRB10, GRB7, GRIN3A, GRK6, GRPEL1, GRPEL2, GSE1, GSK3A, GSK3B, GSTO2,
GTF2F1, GTF2F2, GTF2IRD1, GTF3A, GTF3C2, GTF3C4, GTF3C6, GTPBP1, GTPBP2, GTSE1, H2AZ2, H3-3A, H3-5, HABP2, HASPIN, HAUS3, HAUS8, HCFC1, HCN1, HCN2, HDDC2, HDGFL3, HDLBP, HERPUD1, HINT2,
HIP1, HIRA, HJURP, HMGB3, HMGCR, HMGCS1, HMGN2, HMGXB3, HMGXB4, HMMR, HNRNPA3, HNRNPAB, HNRNPH3, HNRNPUL1, HNRNPUL2, HOMER2, HOOK1, HOXC4, HOXC6, HPCAL1, HSD17B4, HSD17B7, HSDL1, HSF1, HSP90B1,
HSP90B2P, HSPA13, HSPA14, HSPA5, HSPA8, HSPA9, HSPB6, HSPBP1, HTR3A, HYCC1, HYLS1, HYOU1, IARS1, ICE1, ICMT, ID4, IFRD1, IFRD2, IGFBP1, IGFBP3, IGSF9, IKBKE, IL13RA1, IL17RA, IL6ST,
ILF3, ILRUN, IMMP2L, IMPA1, INCENP, ING3, INIP, INO80, INPP4B, INSIG1, INSR, INTS2, IPO13, IPO9, IQCB1, IQCK, IQCN, IQGAP1, IQGAP3, IREB2, IRF2BPL, IRS1, IRX3, ISCA2, ISCU,
ISG20L2, ITGA2, ITGB1, ITPK1, ITPRIPL1, ITSN2, JADE1, JDP2, JKAMP, JMJD8, JPT1, JPT2, JSRP1, KANK2, KANSL1L, KAT6B, KAT7, KATNB1, KBTBD4, KCMF1, KCNH6, KCNMA1, KCNMB4, KCNQ2, KCTD10,
KCTD12, KCTD15, KCTD17, KCTD5, KDM2A, KDM3B, KDM4A, KDM4B, KDM5C, KDM6B, KHNYN, KIAA0040, KIAA0753, KIAA1191, KIAA1549, KIAA1671, KIF13B, KIF14, KIF15, KIF18A, KIF18B, KIF20A, KIF23, KIF24, KIF3B,
KIFC1, KLC2, KLF3, KLF7, KLF9, KLHDC10, KLHL18, KLHL2, KLHL23, KLHL24, KLHL3, KLK4, KMT5A, KPNA1, KPNA3, KRAS, KRT10, KRT7, KXD1, LAD1, LAG3, LAMTOR1, LARP1, LARP4, LCOR,
LCP1, LEMD2, LEPROT, LGI2, LIMK1, LIN52, LIN7A, LIN7B, LIPG, LMAN2, LMNB2, LMO4, LMO7, LNX2, LOXL3, LPCAT1, LRATD2, LRFN3, LRP12, LRP3, LRRC20, LRRC23, LRRC3, LRRC47, LRRC57,
LRRC59, LRRC8C, LRRC8D, LRRCC1, LSM3, LSM5, LTBP1, LUC7L2, LYRM1, LYRM4, LZTS3, MACROH2A1, MACROH2A2, MAD1L1, MAFG, MAGEA1, MAGEA10, MAGEA11, MAGEA12, MAGEA2, MAGEA2B, MAGEA3, MAGEA4, MAGEA6, MAGEA8,
MAGEA9, MAGEA9B, MAGOH, MAMLD1, MAN2B2, MANBAL, MANF, MAOA, MAP2K3, MAP2K6, MAP3K13, MAP3K9, MAP4, MAP4K4, MAP7D1, MAPK13, MAPK3, MAPK6, MAPK8IP2, MAPKAPK2, MARCKS, MARK2, MARVELD3, MAU2, MAX,
MAZ, MBD2, MBNL2, MBOAT2, MBOAT7, MCFD2, MCM10, MCM2, MCM3, MCM4, MCM5, MCM6, MCM7, MCTP2, MCUR1, MDC1, MED10, MED12L, MED16, MED25, MEF2A, MEIOC, METTL9, MEX3A, MFAP3,
MFHAS1, MGAT2, MGAT4B, MGAT5B, MICALL1, MID1, MID1IP1, MIEF1, MIEN1, MIF, MKX, MLEC, MLLT1, MLPH, MLST8, MLXIP, MMD, MMGT1, MMP24, MMUT, MNAT1, MOB2, MOB3B, MORC2, MORN4,
MOSPD2, MPHOSPH8, MPV17L2, MRFAP1, MRFAP1L1, MRGBP, MRPL17, MRPL20, MRPL34, MRPL37, MRPL44, MRPL57, MRPS14, MRPS2, MRPS34, MRRF, MSL1, MSL3, MSRB1, MSTO1, MT-ND4L, MT1X, MT2A, MTCH1, MTCL2,
MTHFD1L, MTHFD2, MTMR12, MTMR14, MTMR3, MTMR6, MTPN, MVD, MXD1, MYADM, MYBL2, MYCBP, MYH10, MYH14, MYH9, MYL12A, MYL12B, MYO19, MYO5C, MYORG, NAA15, NAA20, NAALADL2, NACC1, NAGPA,
NAIF1, NALF2, NAPA, NAT1, NAT10, NAT2, NCALD, NCAPD3, NCAPG, NCAPG2, NCAPH, NCBP3, NDC80, NDE1, NDEL1, NDRG1, NDRG3, NDUFB3, NECAP2, NEDD8, NEK2, NEK3, NEK6, NEMP1, NETO2,
NEURL1B, NFASC, NFATC2IP, NFIA, NFIC, NFXL1, NFYB, NFYC, NGRN, NHS, NHSL1, NHSL3, NIBAN1, NID1, NIN, NIP7, NIPSNAP2, NKRF, NLGN1, NMNAT2, NOA1, NOP10, NOTCH2, NPR3, NR2F6,
NR4A1, NRBP2, NRGN, NSD1, NSD2, NSDHL, NSMF, NSUN4, NT5C3A, NT5DC3, NTHL1, NUCB2, NUDT16, NUDT21, NUF2, NUP153, NUP54, NUP62, NUPR1, NUSAP1, OAF, OAS3, ODC1, ODF2, OIP5,
ORC1, ORC2, ORC6, ORMDL1, OS9, OSBPL2, OSBPL5, OTUD7B, OTULIN, P2RX5, P4HB, PA2G4, PABIR2, PACSIN1, PACSIN2, PAFAH1B1, PAIP2, PAK3, PAK6, PALLD, PAPOLA, PARM1, PARN, PARP2, PARP9,
PARVA, PATL1, PAX5, PAXIP1, PBX1, PBX3, PCBD1, PCDH17, PCDHA13, PCGF3, PCIF1, PCK2, PCNA, PCNT, PCNX1, PCSK6, PCSK9, PDAP1, PDCD6IP, PDCL, PDHB, PDIA4, PDIA6, PDLIM5, PDPK1,
PDPK2P, PDPR, PDS5A, PDXDC1, PDXDC2P, PDZD4, PEA15, PER3, PEX10, PEX19, PEX5L, PGBD1, PGBD2, PGD, PGM3, PHACTR4, PHF19, PHGDH, PHLDB2, PHRF1, PI4KB, PIANP, PIAS3, PICALM, PICK1,
PIGM, PIGS, PIM1, PIM3, PIMREG, PIP4K2A, PIP4K2C, PIR, PISD, PITPNB, PKIB, PLAGL2, PLBD2, PLEK2, PLEKHA3, PLEKHB2, PLEKHG2, PLEKHO1, PLK1, PLK4, PLOD3, PLPPR2, PLS3, PLXNA1, PMEPA1,
PNMA2, PNRC2, POC5, PODXL, POFUT3, POFUT4, POGLUT3, POLD3, POLR1F, POLR2C, POLR2D, POLR2K, POLR3G, POLR3K, POMK, POMT2, POU4F2, POU6F1, PPARA, PPARD, PPDPF, PPHLN1, PPIA, PPIL1, PPP1R10,
PPP1R9B, PPP2R2C, PPP4R3B, PPP6R3, PRAF2, PRDM4, PRDX6, PRELID1, PRELID2, PRKACA, PRKAG2, PRKAR2A, PRMT5, PROSER1, PROSER3, PRR11, PRR14, PRR14L, PRRC2A, PRRC2B, PRRG4, PRSS23, PRUNE2, PRXL2A, PRXL2B,
PSAT1, PSCA, PSEN1, PSMA6, PSMC2, PSMC3IP, PSMD1, PSMD11, PSMD12, PSMD5, PSME3, PSMF1, PSPH, PSRC1, PTBP1, PTCD1, PTCHD1, PTDSS2, PTGER4, PTGFRN, PTK2B, PTK7, PTMA, PTP4A2, PTPN1,
PTPN18, PTPN21, PTPN23, PTPRB, PTPRS, PTS, PTTG1IP, PUDP, PVR, PXMP4, PYGO2, R3HDM2, RAB11B, RAB11FIP4, RAB22A, RAB30, RAB35, RAB36, RAB39B, RAB3A, RAB3B, RAB3IP, RAB5C, RAB8A, RABL2A,
RABL2B, RACGAP1, RAD1, RAD18, RAD21, RAD23B, RAD51AP1, RAD51D, RAE1, RALA, RAN, RANBP10, RANBP6, RAPGEF1, RAPGEF5, RASSF3, RASSF5, RAVER2, RBBP4, RBBP8, RBCK1, RBFOX2, RBL1, RBL2, RBM15B,
RBM28, RBM47, RBMS1, RBMX, RBPJ, RBX1, RCAN3, RCBTB1, RCBTB2, RCC1, RCC2, RCHY1, RECQL, RELA, RELN, RFC1, RFC2, RFC3, RFC4, RFLNB, RFT1, RFWD3, RFX5, RGMB, RGP1,
RHOF, RHOU, RIBC2, RICTOR, RITA1, RMI2, RMND5A, RND3, RNF10, RNF103, RNF114, RNF125, RNF145, RNF157, RNF167, RNF169, RNF220, RNF24, RNF44, RNFT2, RNMT, RNPS1, ROBO1, ROCK2, RPA1,
RPA2, RPA3, RPF1, RPP14, RPS19BP1, RPS6KA5, RRAGC, RRM2, RRP15, RRP1B, RSBN1L, RSU1, RTF1, RTL8A, RTL8B, RTL8C, RTRAF, SACK1D, SACK1F, SAMD4B, SAMD8, SAR1A, SASS6, SAYSD1, SBK1,
SC5D, SCAMP2, SCARA3, SCARA5, SCLT1, SCMH1, SCRN1, SDF2, SDF2L1, SDHC, SEC16A, SEC24A, SEC24B, SEC24D, SEC61A1, SEL1L, SELENOF, SELENOI, SELENON, SELENOS, SEMA4A, SEMA4G, SEMA6A, SENP1, SENP5,
SERPINB1, SERPINH1, SERTAD4, SESTD1, SET, SETD2, SETD5, SETD7, SETSIP, SEZ6, SF3A1, SF3A3, SGCB, SGO1, SGSM2, SGTA, SH3BGRL2, SH3BP4, SHANK2, SHC1, SHCBP1, SHMT2, SHROOM3, SIN3A, SIPA1L2,
SIPA1L3, SIRT7, SIX1, SIX4, SKA1, SKA2, SKA3, SKI, SKP2, SLAIN2, SLBP, SLC10A5, SLC16A10, SLC17A5, SLC17A7, SLC19A1, SLC1A1, SLC1A4, SLC1A5, SLC22A23, SLC25A1, SLC25A14, SLC25A22, SLC25A33, SLC25A38,
SLC25A4, SLC29A2, SLC2A12, SLC33A1, SLC35A5, SLC35B2, SLC35E1, SLC35F1, SLC35F6, SLC35H1, SLC36A1, SLC38A1, SLC38A12, SLC38A4, SLC38A7, SLC39A14, SLC39A3, SLC39A6, SLC39A7, SLC39A9, SLC3A2, SLC41A1, SLC43A3, SLC4A8, SLC5A3,
SLC67A2, SLC6A11, SLC6A17, SLC71A2, SLC7A1, SLC7A11, SLC7A5, SLC9B2, SLC9D1, SLCO5A1, SLF2, SLFN11, SLFN13, SLITRK1, SLMAP, SLX4IP, SMAD1, SMAD2, SMAP2, SMCR8, SMPD4, SMURF1, SNAP29, SNAPC3, SNRPB,
SNTB1, SNU13, SNX29, SNX29P2, SNX7, SOCS5, SORBS3, SORT1, SOX11, SOX12, SOX9, SP1, SP2, SPA17, SPAG5, SPATA33, SPC24, SPCS3, SPDL1, SPIN1, SPRED2, SPRY4, SPRYD3, SPRYD7, SPSB4,
SPTBN1, SPTLC2, SQLE, SQSTM1, SRC, SRCAP, SREBF2, SRF, SRGAP2, SRPK1, SRRD, SRRM2, SRSF6, SRSF8, SSBP3, SSH1, SSH2, SSNA1, ST3GAL4, ST6GAL1, STAM2, STAMBP, STARD3NL, STARD4, STAT6,
STC2, STEAP1, STEAP1B, STIL, STIM1, STK24, STK35, STK4, STMN4, STOM, STRADB, STRAP, STRN4, STX3, SUCLA2, SUCLG2, SUGP2, SUGT1, SUMO3, SUN1, SURF4, SUV39H1, SUZ12, SYNGAP1, SYNGR3,
SYNRG, SYPL2, SYT5, TACC2, TACC3, TAF5L, TAF9, TANGO2, TAOK3, TARS1, TAX1BP3, TBC1D2B, TBC1D5, TBC1D9, TBCEL, TBL1X, TBL1Y, TBXA2R, TCAIM, TCEA1, TCF19, TCF3, TCHP, TCOF1, TDG,
TEAD1, TEAD4, TEDC2, TEF, TENT2, TERF2, TEX261, TFDP1, TFDP3, TFG, TGFB3, TGFBRAP1, TGIF1, TGOLN2, THAP12, THOC7, THRA, TICRR, TIMM17A, TIMM50, TIMM8B, TINF2, TIPE1, TIPIN, TLCD3B,
TLE2, TLE3, TLK1, TLN1, TLNRD1, TM2D1, TM2D2, TMCC1, TMCC3, TMED10, TMED4, TMED8, TMED9, TMEM106C, TMEM125, TMEM131, TMEM164, TMEM170A, TMEM179, TMEM183A, TMEM183BP, TMEM184B, TMEM201, TMEM216, TMEM222,
TMEM237, TMEM250, TMEM258, TMEM41A, TMEM67, TMEM97, TMEM98, TMEM9B, TMOD2, TMPPE, TMTC2, TNC, TNFAIP8, TNFRSF10A, TNFRSF10B, TNFRSF10C, TNFRSF10D, TNFSF15, TNPO3, TNRC6B, TNS1, TNS3, TOE1, TOM1L2, TOP1,
TOP2B, TOR1A, TP53INP2, TPBG, TPBGL, TPD52L2, TPGS2, TPM3, TPM4, TPRG1L, TPX2, TRAF3IP2, TRAK2, TRAM2, TRAPPC1, TRIB2, TRIB3, TRIM2, TRIM25, TRIM26, TRIM35, TRIM44, TRIM47, TRIM68, TRIP13,
TSEN15, TSFM, TSPAN5, TSR2, TTC21B, TTC23, TTLL4, TTYH3, TUBA1A, TUBA1B, TUBA1C, TUBB4B, TUBE1, TUBG1, TUG1, TULP3, TXNDC12, TXNDC15, TXNIP, TXNL4B, TXNRD1, TYMS, TYW1, TYW1B, UBA2,
UBALD2, UBAP2L, UBE2I, UBE2J2, UBE2L3, UBE2L5, UBE2Q1, UBE2Q2, UBE2R2, UBE2S, UBE2Z, UBE3A, UBE3C, UBE4B, UBL4A, UBQLN1, UBQLN2, UBQLN4, UBTF, UBXN2A, UCHL5, UCK2, UGDH, UGT2B10, UGT2B11,
UGT2B15, UGT2B17, UGT2B28, UGT2B4, UGT2B7, UGT8, UHRF1, UMPS, UNC13A, UNC5A, UNC5B, USB1, USF3, USP14, USP22, USP24, USP30, UVSSA, VAMP3, VANGL1, VAPB, VBP1, VCF1, VCP, VDAC2,
VEGFA, VEGFB, VEZF1, VMA12, VPS11, VPS26C, VPS36, VPS53, VPS54, VRK1, VSIG10L, VTA1, VTI1B, WASF2, WASL, WBP2, WDFY2, WDR11, WDR25, WDR26, WDR5B, WDR6, WDR76, WDTC1, WIF1,
WNT7B, WRNIP1, WWC1, XKR7, XPO5, XPO6, XPOT, XRCC2, XRCC3, XTBD1, YARS1, YIPF5, YME1L1, YWHAH, ZBED3, ZBED4, ZBTB10, ZBTB2, ZBTB34, ZBTB41, ZBTB43, ZBTB7A, ZC3HAV1L, ZCCHC24, ZDHHC14,
ZDHHC24, ZDHHC3, ZDHHC9, ZER1, ZFAND2A, ZFHX4, ZFP36L2, ZFP62, ZFP90, ZMAT5, ZMIZ1, ZMYM3, ZMYND19, ZNF146, ZNF282, ZNF286A, ZNF286B, ZNF317, ZNF362, ZNF384, ZNF473, ZNF512, ZNF524, ZNF526, ZNF623,
ZNF706, ZNF768, ZNF8, ZNF880, ZNFX1, ZNG1A, ZNG1B, ZNG1C, ZNG1E, ZNG1F, ZNRF3
